Disease: Dermatofibrosis lenticularis disseminata
Species: Homo sapiens
Database: DisGeNET, all sources
UMLS: C0265514
Class: Disease or Syndrome

Score 0.3 or more (1):
LEMD3

Score below 0.1, mostly text-mined (10):
ASXL1, ELN, CRLF1, ASXL3, CXCL8, TGFB1, CD96, KLHL7, PRDM16, MIR191
